Organism: Homo sapiens
Source: Harmonizome dataset TISSUES Text-mining Tissue Protein Expression Evidence Scores 2025
Set type: cell type or tissue
Association: protein-tissue associations from automated text-mining of biomedical literature
Measurement: association by text-mining

Genes (389):
IL10, FOXP3, IDO1, CD4, IDO2, TGFB1, CD86, ITGAX, MREG, CD80, CD8A, CD274, IFNG, CD40, CTLA4, ITGAE, IL6, ITGAM, IL4, TINAGL1, CSF2, IL2, TNF, CXCR3, CD83,
IL1B, CD28, STAT3, CCL2, CD1C, CXCL10, CCR7, CXCL8, TLR4, IL13, PDCD1LG2, CD40LG, CSF3, LAG3, TIGIT, FASLG, IL5, NT5E, CD276, TLR2, ARG2, IL1A, LILRB4, ENTPD1, CCL3,
FBXO8, PDCD1, PTPRC, CD1D, HAVCR2, TNFRSF18, TMPRSS2, TNFAIP6, CD19, SOS1, TSLP, IL33, NOA1, ZNF395, TLR9, CPAMD8, LOC102723996, CD209, THBD, BPIFB4, CXCL1, IL22, CSRP1, IL7R, JAG2,
MYD88, CXCL12, ACE2, ICOS, FCGR3B, CD33, STAT6, CCL5, HMOX1, ICOSLG, IL3RA, CXCR4, IL7, LY75-CD302, LOC124905743, TBX21, MTOR, IL18, CXCL9, H2AC1, IL9, LILRB2, CD34, GZMB, TNFSF4,
CD1B, KLRK1, IFNA1, NCR3, CSF1, TLR7, ICAM1, TLR3, CD27, CA1, CCR6, CCL22, CCRL2, CCR2, GATA3, CCL4, STAB1, FUT4, CD44, PIK3CG, FGF7, CLEC9A, MPPE1, CD69, PIK3CB,
IL15, CD163, HLA-E, CLSTN1, PTGS2, IL4R, IL17F, NLRP3, PIK3CA, AHR, CTNNB1, CD1E, HLA-G, SOCS3, CCL19, CCL17, STAT5A, NCAM1, CCL20, CLEC7A, STAT1, IL2RA, ADORA2A, CEACAM8, EIF2AK4,
MRC1, MMP9, CD38, TNFRSF4, STAT5B, PTGDR2, THY1, CXCR2, NFKB1, LILRB1, CD226, TOLLIP, CCL8, EGF, ENG, PVR, CD47, CXCL2, CCL18, TNFSF13B, VPS26C, FLT3LG, IFNB1, IL4I1, HMGB1,
OR10K2, AKT1, SELL, NOD2, JAG1, TLR5, CD247, ITGA2, CD63, SIRPA, EOMES, CCR5, HIF1A, PCNX4, JAK1, NCR2, CCL7, CD200, TNFRSF9, BTLA, VCAM1, CSF1R, IL3, IRF8, NECTIN2,
TDO2, IL36G, OR10T2, NOTCH2, IL37, FFAR2, FASN, CXCL5, NANOS2, CXCL11, LGALS9, NCR1, ACKR2, STAT4, FCGR2B, PILRB, PDCL, CD58, CD68, CD24, LGALS9C, TSC22D3, LCN2, CCR1, CD2,
SOCS1, KIT, FBF1, CD52, CCL27, CXCR5, VTCN1, ITGB1, LAMP3, ALDH1A2, FCGR2A, FGF5, EGFR, PIGN, SOCS2, FGF10, CCL24, FGL2, TGFB2, FGF13, CD70, OLR1, CX3CR1, FGF6, MPO,
OR10K1, JAK3, FGF17, C1QC, LACTB, CYBB, HGSNAT, LMNA, CCL21, CASP1, KLRB1, TLR8, PECAM1, SYK, INS, MOG, CXCR1, KLRC1, LIF, FGF22, FGF16, NFKBID, CCL11, FGF20, FGF4,
PTEN, NRP1, APOE, IGF1, FGF18, FGF3, FN1, MERTK, CCL1, FGF9, CXCL13, IL1R1, CD207, TLR1, PTGER4, CHAMP1, C1QB, NELFCD, MIIP, FGF8, TNFSF9, LAMP1, TP53, CD81, IL33R,
TRAF6, OCLN, MSR1, CSKMT, LGALS3, SLC6A7, ZEB1, FLT3, NGF, CD5, CXCL14, REG3G, CCL26, CD2BP2, MCAM, B2M, TFRC, SLTM, PVRIG, B3GAT1, CD96, AGTR2, IL34, VSIR, LILRA4,
SMAD3, FOXO3, TTF2, KITLG, JAK2, S100A9, IL11, SOX15, LTA, MYC, CD79A, GPT, CCM2, IL6R, TNFSF10, CLEC4C, POTEF, PPARG, CLDN7, ADAM22, TSG101, AAK1, BCL2, BST2, PILRA,
BATF, ACKR4, AREG, GZMA, FCGR1A, CLEC4A, CD9, KLRG1, CCR8, PPBP, MAPK3, GAK, TNFRSF1A, CCR9, ANGPT1, JAM2, LGR5, PROM1, FZR1, HCAR2, NOTCH1, NHERF1, PTMA, CD160, KDR,
RELB, TRAF1, RORC, JUN, IFI6, CLDN1, TAS2R60, ERV3-1, GPC3, RFX8, ERVFRD-1, SOD3, STAT2, CXXC1

Gene set: Regulatory dendritic cell
Link: http://purl.obolibrary.org/obo/BTO_0004615
